mitochondrial fatty acid beta-oxidation multienzyme complex (GO:0016507)
Mus musculus, miEAA, GO Annotations indirect mature

microRNAs (2):
- mmu-miR-324-3p
- mmu-miR-124-3p
